# Rho-activating G protein-coupled receptor signaling pathway

Organism: Mus musculus
Source: Gene Ontology annotations
Aspect: biological process
Evidence codes: IDA direct assay; IEA electronic annotation; ISO sequence orthology; ISS sequence or structural similarity

A G protein-coupled receptor signaling pathway in which the signal is transmitted via the activation of Rho activity. Rho is a family of small (~21 kDa) signaling G proteins that include RhoA, Cdc42, and Rac1.

Genes annotated directly (6):
- Adgrg1 (adhesion G protein-coupled receptor G1): acts upstream of or within, ISO | involved in, IDA PMID:18378689; IDA PMID:33097663; IDA PMID:39389061; IEA; 1 more
- Adgrl3 (adhesion G protein-coupled receptor L3): involved in, IDA PMID:32778842; IDA PMID:36244455; IDA PMID:39798870; ISS; 2 more
- Arhgef1 (Rho guanine nucleotide exchange factor 1): involved in, ISO
- Arhgef12 (Rho guanine nucleotide exchange factor 12): involved in, ISO
- Gna12 (guanine nucleotide binding protein, alpha 12): involved in, ISS; IEA; ISO
- Gna13 (guanine nucleotide binding protein, alpha 13): involved in, ISS; IEA; ISO

Identifier: GO:0160221
Parent terms: is a G protein-coupled receptor signaling pathway
